Signature: Leukemia_Dufour10_83genes
Species: Homo sapiens
Database: GeneSigDB
Description: Table A2. Signature of 83 Affymetrix Probe Sets That Are Differentially Expressed in Patients With CN-AML With biCEBPA Compared With Patients With wtCEBPA  Ordered by the Average Fold Change Between biCEBPA and wtCEBPA Patients
Tissue: Leukemia
Study organism: Human
Platform: affy_U133A
Source paper: PMID 20038735, TableA21

Genes (77):
CTNNA1, HLX, STAP1, MEST, PELI1, SCHIP1, GYPC, ALOX5AP, TSPO, ITM2A, ALDH2, HOXB6, ALOX5, ANKRD27, ACSL1, TSPAN13, IRS2, BAG3, NDFIP1, CSRP2, ARL4C, BTG1, S100B, CYTL1, HOXA10,
HOXA9, CAST, PPBP, BASP1, TUBB6, AZU1, POU4F1, DDIT4, COL4A5, CD52, CLC, TRIB1, GBP2, ADGRE1, TOB1, CD96, KLF10, TSPAN7, HOXB2, BEX3, SH3BP5, SCO2, KLF11, CEBPA, PLAUR,
ZFP36L2, BEX4, SUCLG2, TRH, F13A1, CD9, CD34, TREM1, S100A8, PRKAR2B, CEBPB, CSTB, CXCR4, P2RX5, SNX10, CTSW, HMOX1, IGHM, SH3TC1, CFD, MPO, ARHGEF3, HOXA5, CD38, CLEC7A,
ITM2C, TNS3
